Set: hsa-miR-301a-3p
Species: Homo sapiens
Database: Harmonizome dataset MiRTarBase microRNA Targets
Link: http://mirtarbase.mbc.nctu.edu.tw/php/detail.php?mirtid=MIRT003611
Set type: microRNA
Association: target gene-microRNA associations from low-throughput or high-throughput microRNA targeting studies
Measurement: association by data aggregation

Genes (26):
C1QBP, CAD, CCND2, CCT8, CEP192, CYBRD1, GAK, HYCC1, KDELR2, KIFBP, LONRF1, MEOX2, NKRF, NSD3, NUCKS1, PHAX, POMP, PPIB, RERE, RPL18A, RUNX3, SERPINE1, SMAD4, TMED5, TUBB4B,
YTHDF1
